Organism: Danio rerio
Source: ZFIN single-gene phenotypes, by affected structure or process
Aspect: biological process

Genes whose perturbation gives this phenotype (6):
- kif3b (kinesin family member 3B): (disrupted) WT + CRISPR1-kif3b ZDB-PUB-210831-5
- ttc17 (tetratricopeptide repeat domain 17): (disrupted) WT + CRISPR1-ttc17 ZDB-PUB-210831-5
- slc16a6a (solute carrier family 16 member 6a): (decreased process quality) slc16a6a<s951/s951>; gz2Tg; gz4Tg; m1018Tg (WIK) ZDB-PUB-120207-6
- pkd1l1 (polycystin 1 like 1, transient receptor potential channel interacting): (decreased process quality) pkd1l1<hsc117/hsc117> (AB) ZDB-PUB-230907-67
- utp4 (UTP4 small subunit processome component): (disrupted) WT + MO2-utp4 ZDB-PUB-131119-44; (disrupted) TU + MO2-utp4 ZDB-PUB-131119-44; (disrupted) WT + MO1-utp4 ZDB-PUB-131119-44
- pcnt (pericentrin): (disrupted) WT + CRISPR2-pcnt ZDB-PUB-210831-5

Phenotype: hepaticobiliary system process
A system process carried out by any of the organs or tissues of the hepaticobiliary system. The hepaticobiliary system is responsible for metabolic and catabolic processing of small molecules absorbed from the blood or gut, hormones and serum proteins, detoxification, storage of glycogen, triglycerides, metals and lipid soluble vitamins and excretion of bile. Included are the synthesis of albumin, blood coagulation factors, complement, and specific binding proteins.
Identifier: GO:0061007
Synonyms: hepatobiliary system process
Parent terms: is a system process
